microRNA set: CORO2A
Species: Homo sapiens
Database: miEAA, NPInter mature

microRNAs (1):
- hsa-miR-138-1-3p
